Organism: Homo sapiens
Source: GTRD 20.06 (part 1 of 3)
Method: at least one ChIP-seq meta-cluster of the factor in the promoter, -1000 to +100 bp from the transcription start site

Bound genes (6913):
SMIM7, SEPTIN1, MAP3K3, ATP5MF-PTCD1, PCDH1, ENSG00000255508, SUPT20H, COX10, AL139383.1, ENSG00000250357, ACAT1, PXN-AS1, HELB, ENSG00000274259, NTAQ1, CSNK1E, ENSG00000280417, MAEA, ZFP64, AC016738.1, SRCAP, ZNF84-DT, ENSG00000267658, PLK2, PCNX4-DT,
MIR301B, MANEAL, CDK5RAP1, MRPL4, CSRP1-AS1, NUDT11, GPBP1L1, CHDH, NAMPT, LINC02777, NAT14, POLR3A, UBA52, CNKSR2, GPHN, ZNF581, ENSG00000267552, PCYOX1L, VARS2, ZNF766, ENSG00000250666, RPS15A, TBC1D16, VARS1, TRIP13,
ELAC1, DNA2, ENSG00000228144, POP1, SEL1L2, TAF2, ENSG00000249599, EEF1G, TMEM184C, DGKD, PAK4, DEXI, ODAD4, DKFZP434A062, UBE2K, COMT, EIF2AK1, TMEM266, TMEM179, GPI, ENSG00000235910, TGIF2-RAB5IF, TIGD7, DNAJC19, CSTPP1,
SHARPIN, ESRP1, RB1CC1, LINC01978, UBE2M, STT3A-AS1, ALOXE3, ST3GAL4, MALSU1, TWSG1, HBP1, NSUN5, HNRNPR, LYSET, CCN1, RRAGC-DT, AC009812.1, RBM27, RCL1, MORC2, DDX19B, CARD14, C17orf75, ENSG00000271200, ENSG00000224786,
ZFHX2, LOC100507250, ENSG00000257622, PLEC, MIB2, ARAF, MNAT1, GOLGB1, MGAT1, TTC9C, OSCP1, ZNF593, TMEM18-DT, ZNF850, ENSG00000223508, GCAT, RGS10, TAF1B, TBXAS1, NUTF2, HEXA-AS1, IQCH-AS1, AC009163.7, CPAP, SSR4P1,
BCORL1, ANP32A, MRPL11, COQ7, GPR137C, RPL35A, SLC38A6, NDUFA11, PSD3, AC083843.2, PLEKHH3, FAM234A, MBTD1, VAPA, ATP11C, TCP11L1, EHD4, RNVU1-15, ERLIN2, RING1, DOP1B, SNRPC, RSRC1, CDCA7L, TASP1,
CFAP263, ZNF610, OXNAD1, SNRPA, SNORD49A, COXFA4L2, ENSG00000245750, ENSG00000182912, ENSG00000268790, RN7SKP114, DENND3, AL139412.1, MIR200CHG, RPL6, THOC1, WNK2, MIDN, TWF2-DT, PRR3, MRNIP, SHOC2, ZC3H12A, ZNF260, PHF23, GABPB1,
RANGAP1, ARHGAP21, SLC25A33, ENSG00000236200, UBXN1, ASPSCR1, APBB3, BCL7A, DGKA, USP54, FBXO33, ZNF26, UBA6, TBKBP1, RHBDD2, ZNF669, SCAMP3, RFK, RAPGEF5, RBM12B, SELENOOLP, FBXL6, CACNA1D, SIAH2, ENSG00000270604,
ENSG00000262352, CHIC2, LETM1, AHCY, AC099811.5, SULT6B1, DDX6, ABCD3, RPL11, SNHG7, NLGN1, ZNF84, PLPBP, LIG4, RNF187, LOC105376060, PMPCB, TP53, RASGRF1, ARRDC2, HDAC4, CARHSP1, TSHZ3, NSMCE4A, INPP5A,
USP28, SNORA13, FERMT1, TADA3, HMGA1, ZNF559, RNF43, ENSG00000261130, GKAP1, CTU2, ZNF595, PPIP5K2, ENSG00000263096, ENSG00000256966, ENSG00000124593, MEX3A, RELL1, SNRPE, KRAS, AL138831.1, ZFPL1, COX10-DT, PPP1R3B, ENSG00000259522, MRPL40,
SNAP47, SPTBN4, PTPRA, MAPRE2, PPAT, MBD3, TCEA2, ZNF605, TTC8, ZNF526, LHX4, ZNF83, CD320, GRAMD1C, ENSG00000244560, CNOT8, S100A1, ALKBH5, KCTD7, DDX18, GCN1, CLEC16A, ARFGAP1, SKIL, KLF13,
LMNA, AGK, FAM89A, NPRL2, TIMM8A, FARP2, ANTKMT, ENSG00000256594, CDKN1A, TAF13, AC243585.2, AC005785.1, URB1, APRT, FKBP10, ABTB1, AC112907.3, CSKMT, KLHL8, PHACTR2, GOSR2, ESCO2, MED25, VPS37A, METTL5,
TOMM22, MIF4GD-DT, HNRNPH1, SRD5A3-AS1, RPL23A, SRP14-DT, LOX, SH3BGR, AC084018.1, DCAF7, S1PR2, CEP95, ENSG00000273155, LRP1, TNFRSF10A-DT, ACADM, ENSG00000282527, SNORD95, SNORD1C, MRPL32, RPL36A, CABLES2, VPS9D1, UTP11, AL023806.1,
ENSG00000111780, ZSCAN21, AC068473.5, GGH, SLC25A1, ENSG00000280129, MACIR, VTRNA1-2, TMEM50B, ARRDC3-AS1, CXCL8, STXBP1, DNAAF6, NUDT6, CBR1, TFIP11-DT, PDCD2L, FAM86B2, ENSG00000279908, ATP6V0E2, MIR320A, ENSG00000282870, MTFP1, AFG1L, GOLPH3,
MCTS2, ODC1, RASSF8-AS1, MPHOSPH10, EIF4EBP3, TMEM39A, SNORD43, ZNF71, TMEM105, SNRK, ZFYVE1, RPL22L1, WDR48, COX17, DNAAF1, COMMD4, TSEN15, ENSG00000267282, ENSG00000245281, ENSG00000279691, MT1X, JMJD7, ARL6IP6, UBE2B, COPS7A,
AC110285.5, STMP1, ENSG00000272869, C18orf54, TMEM141, NRXN2, PPP1R21, ENO1-AS1, ZNF512, CHRNA5, TNIP2, MRPS21, COG2, RPS8, INSIG1, ENSG00000186301, ALG12, MBD2, SYNE1, AL138966.2, RAB26, DGAT2, SEC11A, SEMA4D, AL138760.1,
CHKA, FARS2, MYRIP, WDR11-DT, ENSG00000243024, LOC101929536, AAMDC, CHRNA7, KANSL1-AS1, AL049796.1, DEDD2, LNCOC1, NAP1L4, GTF3C4, RIOK3, THAP7-AS1, EPHX2, SSB, KLHL9, UNC50, PPP1R9A, QARS1, CTSH, ZNF561-AS1, PDXDC2P,
STARD10, ZNF276, ARID1A, HNRNPD, TBCCD1, SAR1A, UBE2S, BRAT1, NLE1, RERE, EBAG9, PPIE, MITF, PDXP, MAF, ELF2, ELK3, ENSG00000215154, CISD2, ABCB10, HSD11B2, PCLAF, GIT1, MIR3939, ZNF213-AS1,
AGPAT2, ESYT2, RBMX, ZNF529, ARHGDIA, MIR5696, KMT2B, YPEL3, SOCS2, PTGER4, MICAL2, SLCO4A1, ZDHHC24, ANKRD22, SRP14, PNCK, RAB10, DENND5A, RCOR3, NFAT5, LHPP, LOC105370532, CACNA1H, SRM, EFEMP2,
UBN1, HOMER2, IRS2, CYTH1, GTF2IRD2B, MTFR2, UBE2V2, MIR3124, TRAPPC3, NSA2, CDK5, TUBGCP6, SRXN1, RAB25, BMP8B, ENSG00000228327, MCOLN2, ANAPC4, FAM161A, C22orf39, VPS26B, FKTN-AS1, RLIG1, CHID1, TRMU,
MRPL17, C4orf36, PAGR1, SEMA3E, PSMD7-DT, VKORC1, FANCI, ESPL1, RAVER2, FXR2, ZNF354A, LRRC46, POM121, TCFL5, AC026691.1, DNAJC5, MAP2K5-DT, ALDOC, LTAP1, RPL8, CEP83, UBE2D4, ENSG00000253320, SEC11C, MAP1B,
CEBPA, MRPS18B, PPP1R12C, SLC35A4, GOLGA8A, CEP83-DT, FBXO5, TPM1, MIR193BHG, PSMB7, DDHD1-DT, GTF2A1, USP36, BMP2K, PSMA3-AS1, NUDC, SLC9B2, PI4K2B, MAST4, NOP10, PTDSS2, EDC4, CHKB-CPT1B, S100A11, AC006947.1,
PTPN23-DT, TBC1D10A, ITSN2, WDR77, SLC46A1, RPL31, TMA16, MAIP1, NT5DC3, ZNF66, SLC35E1, TMEM198B, OIP5-AS1, TMEM250, SIRT4, AL627230.4, SCNN1A, ENSG00000235010, MMADHC, ZNF100, CCDC25, LINC01547, GADD45GIP1, RILP, NCOA7,
DBI, ENSG00000270607, UFC1, KCMF1, ZNF282, GAK, DPAGT1, DUT-AS1, CTSZ, CCDC171, MRPS16, NUBPL, TDRD7, ZNF134, EXD2, RRS1, C1orf210, TOMM34, MDH2, CANX, ARHGAP32, ENSG00000273025, RBPJ, GET1, MIR3180-4,
YLPM1, DNAJB5-DT, AIF1L, TTYH2, PHLPP1, DENND4A, CBX1, SLC19A2, CCDC106, ARL3, ENSG00000231424, GLB1L2, CCDC61, ENSG00000274922, KIF23, CRBN, KCNH4, MORN4, RUVBL2, RXRA, ENSG00000169084, ZIC2, TMEM51, KCNQ2, PARP3,
VPS35L, SGMS1, SENP6, SAR1B, TMEM179B, ENSG00000264538, TMEM187, AL157938.2, RIDA, METTL8, ENSG00000259943, COX7A2L, ZMYND11, WASHC2A, SMS, DHRS4-AS1, MRPL46, RNF31, PPIEL, ANAPC15, NADK, NENF, UBE2N, KLF4, TEX9,
RMI1, MAD2L2, ENSG00000228043, TIGD5, USP46-DT, ATP5F1A, AC021016.3, PPP1R11, KIAA1328, KARS1, VEZF1, TNRC6B, CATSPERG, TMED7-TICAM2, ZNF326, ZNF579, LOC100288637, ARL1, RPS11, DIS3L2, ADAM10, TLE3, DZIP3, ENSG00000271784, ENSG00000237753,
MIPEP, DNAJA1, RPP40, C15orf40, RBM4B, SMARCA2, IMPA2, BRD3, PGGT1B, TRIM39, ZNF14, PTPRF, MCM3AP-AS1, FLVCR1-DT, IRX5, POLR2E, BBS10, ZNF395, GNB2, THOP1, TCF4, ASIC1, CENPB, ABHD17C, POLR2D,
ENSG00000246263, CABIN1, SNRPD1, NOM1, TYW1B, CCDC107, CDC42SE2, RN7SL832P, COMMD10, ENSG00000263963, RAB3IP, WTAP, ENSG00000283515, AK5, C10orf95-AS1, HNRNPK, SNHG29, MED11, LRRC40, SNAP29, DNMT1, EXOSC7, DIPK2A, ENSG00000198106, GPN3,
OSGIN1, IPMK, ENSG00000267699, GADL1, ATM, AC012306.2, TRIM37, PXT1, GPC6, ENSG00000262099, MAP4K4, TMEM132A, ENSG00000223745, HERC3, ZNF473, FAM3C, CNDP2, USP2, IDH1, PHTF2, C8orf33, ALKBH2, PARAIL, ITPKC, AL034548.1,
ENSG00000283108, SAP30-DT, ATP6V1H, ENSG00000239210, TMEM201, TMEM11-DT, ENSG00000228323, ATF7-NPFF, ARHGEF17, MIR3913-1, ZNF148, LYPLAL1, ACP2, DLGAP4-AS1, AC003101.2, SMC1A, OAZ1, AL353708.1, KCTD13, C1orf198, IER3IP1, C14orf119, ACLY, KLF16, COG1,
ENSG00000228340, OGFOD2, SURF1, FKBP4, UBA2, RNU6-1, SPTAN1, TOGARAM1, SDC1, ATPAF1, SLC38A4-AS1, BRIX1, DNAAF3, ANAPC2, RPS6KA2, PRR7, ZNF91, GLYCTK, ENSG00000268510, RAB3C, LRRC20, PLA2G12A, ENSG00000270024, WDR82, SPG21,
AL392046.1, LRWD1, NDUFAF1, PLEKHG3, HDHD5-AS1, CAND1, ANO8, TMEM69, NADK2, CDH13-AS2, GID8, AK6, HRAS, NDUFV3, HIGD2A, ERI3, NFE2L1, ENSG00000247735, ST3GAL2, AC005523.1, ZNF544, C18orf32, BICRAL, PIK3C2B, ZNF540,
PSAT1, UGDH-AS1, ASTN2, IL10RA, AC026202.2, ZNF721, DNPEP, IL5, UPF3A, DNAJC14, RABGGTA, AC093503.1, AGBL5-AS1, MIR1538, ENY2, ENSG00000232912, PROSER2-AS1, DHCR7, USP49, ENSG00000233937, LAS1L, ENSG00000260219, LENG8-AS1, SNORA7A, ENSG00000226200,
AACSP1, UBE2W, ZNF358, TGIF1, CCDC126, IKZF4, ENSG00000237854, DNAAF4-CCPG1, NAT9, DRC5, ADGRL1-AS1, NCOA5, TMEM184A, ABCA15P, EIF4G3, AKAP8L, CENPX, IL17RC, TMCO6, ARID2, PRR4, TOP1MT, ACTR6, CTNND1, FAM187A,
RITA1, EZH2, TMED2, ENSG00000257303, HDAC2, TMEM171, MIR3678, MEX3B, CCNY, ABTB2, FER, BRK1, NDRG1, ENSG00000267475, POLR2B, NKRF, TRIAP1, TES, COL9A3, MAX, MRFAP1, ENSG00000204060, RPL36AL, WNT7B, ING1,
SNORD104, SNHG11, SNAPC3, ENSG00000280426, ENSG00000259349, NRSN2, PLOD1, SNAI1, RNF6, REXO1, NDUFA12, TBL2, DBP, CFAP69, NUDT8, ENSG00000259788, SFPQ, PMVK, SLC11A2, MXD1, RNASEK, TLCD1, ENSG00000229947, PGM2L1, RASAL3,
ZNF384, TRMT44, POLN, ENSG00000251298, IGHMBP2, MIR1302-3, ADSS2, TLR5, BRWD1, AC011731.1, ZNF761, SMCHD1, ZNF561, AC078802.1, GIT2, RAB27A, DUSP2, TBC1D24, AC022007.1, DDX47, DUS4L, COQ2, SLC25A12, SETDB1, TMEM230,
ENSG00000280365, ENSG00000244879, RNF13, SDF4, CKS2, ERAL1, FAM241B, AC024267.6, ENOX1, PACSIN3, ENSG00000275674, TSHR, RPS27L, FADS1, FAM168A, SGTA, RASSF1-AS1, MYO1C, STUB1, PFDN5, ENSG00000236816, PPIH, SNORD84, RAB11A, ZBED1,
ZNF573, RGCC, CNTROB, SRGAP1, RPS6, MIR34AHG, ADAMTS17, PPM1F, DXO, ZNF76, FARP1, ENSG00000258072, DHX29, AP005329.3, PRPF31, MRRF, RABGGTB, PXYLP1, ENSG00000271099, LYPLAL1-DT, CLDN7, ABHD14A-ACY1, AC131235.3, THEM4, NAP1L1,
TLE1, MILIP, EEF2K, RNF115, ARHGEF1, CISH, ENSG00000279152, RAD51C, VWA1, MAP1LC3B, ENSG00000133961, RNU11, E2F4, GATA6-AS1, PKP2, SPPL2A, PPA1, AP1M2, RSL24D1, ENSG00000256950, SENP2, DDX46, PPP1R13L, BTG1, SLC25A37,
DCUN1D1, ADGRV1, CAPRIN1, ARL15, BLOC1S6, CNN2, MT-TF, PDIA5, ZNF628, IFT57, GRK3-AS1, LOC124900275, MTHFR, PGRMC2, DENND6B, ENSG00000255198, TDRP, PDE9A, MBP, RANBP9, EZR, ZNF687, AL160313.1, AKR1A1, MBL1P,
TLN1, AGK-DT, CHEK1, LINC01275, THYN1, SATB2, PIGO-AS1, LOC124905258, ZDHHC21, JOSD1, LOC105374655, SMUG1, H2AZ1, KLHDC4, USP2-AS1, GCDH, PANX2, MZF1, HCFC2, ERGIC1, NR2C1, RNMT, RPPH1, RPL28, TNS2-AS1,
PFKFB3-AS1, CEP120, MXD4, IMPACT, RPL15, HAGH, PPIL4, CYP2J2, SCD, S100A13, PGBD2, MOB3C, PPP6R3, OSBPL10, OTUD6B-AS1, ADGRF3, U2SURP, AC016773.1, TCEANC2, ZRANB3, RPL13P5, LINC01970, ELP6, ENO1, EGLN1,
TRPM8, ENSG00000272476, COX6A1, BFSP1, ENSG00000249679, ICE1, CFAP410, CACNB2, SCAANT1, YIPF7, HGSNAT, MGA, BICD1, USP6NL, TROAP, ENSG00000253133, DAP, RAB11FIP1, DNPEP-AS1, ASAP1, RPS23, TTF2, HMGB3P22, TMEM218, SNORD35B,
MESD, AATBC, SSR3, SCRIB, SCN5A, FHOD3, TAF12, ATIC, AC004908.2, LOC102724159, AZIN2, ANKMY1, NBPF25P, CRLF3, RGS17, METTL4, ATP6V1C1, SNRPF, TMEM144, ZNF385A, KANK3, MFAP3, PNPLA7, CHKB, MAP2K4,
ISM2, POLG-DT, FHL2, ARL2BP, ERO1A, ATP6V1B2, ENSG00000167774, UTP3, TOLLIP, ZFAND5, HADHB, ENSG00000203709, RNF4, TRIB1, LRP10, PRDM10, SLBP, ENSG00000278144, TJP3, PRXL2B, SCO2, ROGDI, CTNNBL1, SARAF, AC016876.3,
IFT81, KCNQ4, MARCHF8, ZNF143-AS1, RPP25L, ENSG00000258325, IGF2R, CNOT7, VANGL1, CLP1, GRAMD2B, MIR4279, MATR3, HSBP1, CNTD1, RFX7, MRPL49, ENSG00000206417, PPP1R15B, LDHB, RPS16, HNRNPA1, SNX19, ENSG00000272896, RAB40C,
TNFSF13, CARMIL1, SHC1, ANKRD28, ENSG00000262633, HCFC1R1, METAP1D, HAS3, ENSG00000262879, KXD1, CHCT1, TP53INP1, SNX18, GTF3A, GJC1, HSPD1, BUD13, PRR16, SDE2, FBXL13, MCRIP2, DNAJB5, AC068580.1, ENSG00000186493, MT-RNR2,
RAPGEFL1, ZRANB2-DT, GSTK1, ST3GAL3, CDKN2AIP, COMMD2, ENSG00000259066, KIF1B, ENSG00000182057, MOSPD3, SUPT5H, MAD1L1, PACS1, KIF20A, AC012615.1, SIPA1L1, APAF1, ATP5MF, LDB1, STAT6, PEX12, MPV17L2, ITPR1, MTFMT, KCTD6,
ZNF286B, ALG3, SLC25A45, TPRKB, UEVLD, AC068831.6, SSU72, IBTK, ROPN1L, RGS9BP, AC073314.1, ENSG00000247324, SIVA1, PUS3, ATP5PF, ENSG00000257052, CHEK2, BAZ1B, CSTF3, ENSG00000268230, ST6GALNAC4, AL357033.3, ITPR3, ENSG00000271853, ZDHHC16,
OTUB1, ENSG00000279259, ENSG00000228782, CPTP, SAMD11, KIF23-AS1, SLC19A1, ZNHIT1, ZNF146, HMGN4, CCT6A, RBM3, PRDM15, GSR, ARMC6, LRCH1, ZFP62, THADA, SRP54, ARL6IP4, AL022157.1, RPS25, RANBP1, LOC124900372, NACC1,
RNF41, RPL13, RNF145, UNC13B, SYT3, MT-TR, LRRC56, KIF3A, RAP1GDS1, TRMT13, ZP3, AC079305.1, GARS1, MAGOH, FBH1, NFX1, PTCD3, ANKLE2, BOLA1, ANAPC5, RTN1, PHC1, ATF7, LHX2, SNTG2,
GTF3C6, GIN1, RNU6-170P, HSCB, SEC23IP, SUGP1, FHIP1A, RAB8B, MBD6, KCND3, TRIM65, METTL2A, KHDRBS1, RF02164, VIPR1, VPS8, ZNF33B, SLC38A12, MIDEAS, MYO18A, TXNL4A, ARHGAP11B-DT, ATG3, SNX5, PRKCZ-DT,
TMEM169, CCDC22, DNAJC21, PRKDC, SPHK1, ASS1, CCDC86, ZNF324B, RPL37A, PPP3CB-AS1, MGC16275, UBQLN2, MRPL33, DCXR, ARL5A, RABGAP1L, BAIAP2-DT, NREP, GRK6, AC131934.1, ZSCAN31, SIRT5, DENR, SMYD2, GLI3,
RAB28, MYNN, RRS1-DT, ENSG00000269473, GM2A, RCOR1, DNAJC9-AS1, SOCS4, APOL2, HNF4G, LIN52, ZDHHC9, HPS1, MCM3AP, SNAI3, CSMD1, NPDC1, LINC03014, NDUFA3, TYK2, OSTC, BRF1, ETFB, GNL3L, BMPR1A,
NKD2, ORMDL2, ATP11A, MVK, RPS10, ELOVL1, RAPGEF3, TCF7L2, SLC5A3, KMT2E, CFAP20, LOC124904890, ISX, SNHG12, TEX14, POLM, PITX1-AS1, XPO6, ENSG00000272662, SRP19, E2F2, ENSG00000244300, POU2F1, FBXL5, ENTPD6,
FAM114A2, FZD9, SYCE2, ENSG00000224505, TIMM13, ZNF582, RCC2, RETREG2, SNORA78, TSC22D1, H2AZ2, ZNF75A, ZNF850-DT, DDHD1, NOS1AP, ENSG00000281808, AXDND1, ZHX2, ST13, AC022784.3, NANS, AL358472.4, CCDC146, DDX25, ZNF684,
MIR4428, KLHDC10, CCDC137, CERCAM, HEMK2, AC134043.2, NUTM1, TSN, SMG6, SETD5, GBA1, PEX11B, KDM4C, FKBP2, MIR589, RPRD1A, AC142472.1, IRF2, SNHG8, AK4, PABPC1L, RCN2, LSM5, QTGAL, ATXN1L,
ENSG00000272172, TMEM170B, PSMB1, TYMP, CNP, PUSL1, EVL, ZNF484, TBPL1, GLOD5, AL031848.2, TENT4A, SIMC1, RNU6-9, GPHRB, RELA, WHR1, NAA20, TBX3, NFIA, CCDC117, MRPL41, TUFT1, NBPF14, NAT10,
SECISBP2, THTPA, NOL7, ZNF217, PHF5A, PORCN, SLC22A11, WIPI1, ENSG00000262660, PDCL3, RAI1, ARRDC1-AS1, ENSG00000261202, PSMG3-AS1, METTL25B, TBCC, KPNB1, FAM131A, PAICS, RFC5, CUL5, ENSG00000273734, ENSG00000246877, STK25, GCSH,
NKAIN4, ENSG00000236519, RRAS, GLYR1, HSPBP1, RPS3A, ENSG00000277602, TMCC1, FAM228B, PRRT1, SPAG4, URGCP, C8orf82, SLC60A2, TIMM23B, AC010997.5, WNT2B, ZFP2, LCP1, RORA-AS1, ENSG00000228393, MIR375, CENPA, TSEN54, SRPRB,
FBXO15, ENSG00000225446, TERT, GNB4, STIM1, LINC02210, NSUN3, SMC5, SDCBP2-AS1, ZFP69B, TMEM128, PTPRS, ING3, SFT2D3, ITGB1BP1, DCAF16, FIBP, PPIG, PIK3CB, ENSG00000226386, HMGN1, USP9X, C19orf48P, TBC1D15, ZPR1,
TCERG1, TBX6, MIR200C, IBA57-DT, TRIM56, AC130343.2, ADRM1, SMG1P1, ENSG00000248925, UBA1, MARS2, SQLE, ENSG00000278922, FOSB, WASL, DYRK4, ITGB3BP, SNTG2-AS1, NOP53, WDR3, ZNF710, SLC38A2, SYNGR2, ANO10, ZSCAN26,
NDUFB2, MT-TE, GPER1, COXFA4, AC092117.1, PPM1E, TMCC3, CPLX3, MIR5093, AL360012.1, ENSG00000266929, RTL10, GEMIN4, KPNA2, RP9, TMEM222, HERC4, ENSG00000253582, SLC5A6, VPS9D1-AS1, TXNDC9, SLC6A8, CCDC183, PNPT1, GLS,
BARX2, EIF6, GUSBP1, SYT5, XPNPEP3, NUP62CL, CHD1, DGKQ, CUL9, H4C2, COX5A, HEXA, CEP128, FGD5-AS1, ARVCF, PRMT5-DT, C6orf136, TMEM253, AC145285.3, PREP, GASK1B-AS1, ADCY6-DT, SAMD10, PNPO, CCNB3,
DNAI1, RFWD3, ZNF550, PPP1R14B, SBNO2, SMPD3, RBFA, NUFIP2, TBL1XR1, TRUB1, CDK6, LRRC23, NOL3, CHCHD1, TOB2, SH2B1, IARS2, KCNAB2, ATP6V0E2-AS1, SRSF11, ENSG00000227953, TPM2, APLP2, RUNDC3B, WRAP53,
MAML1, LOXL1-AS1, ANAPC10, ENSG00000255236, ILF3, LINC00886, DR1, ENSG00000233806, DIXDC1, ATN1, PCMTD1, PRMT1, NAAA, BCRP2, BCAR1, TIGAR, ARIH2OS, PPP5D1P, STAM, SIRAL1, ZNHIT6, IRF3, PSMD5, SLC39A10, RAB33B-AS1,
GPR137, LPIN1, FTX, YIPF4, SNRNP200, ARSG, IL16, STAT1, NME1, SEC14L1, ENSG00000257839, POLE2, DCAKD, NCAPG, ARHGEF19, ENSG00000225205, ZNF652-AS1, ENSG00000258633, CCND3, MRPL44, SLC27A2, MAPK7, TMEM177, RPL7A, ZNF248,
PGBD4, ENSG00000245059, RPS4X, KIF9, USP18, ZNF713, HK2, GATAD2A, DCTN6-DT, PURG, HLA-DMA, SNORD27, MRPL20-AS1, AC114271.1, ZNF514, BOC, KPNA4, CTBP1, ENSG00000277013, B4GALNT4, STAG1-DT, ENSG00000226435, PGAP6, HDDC2, ZNF181,
ENSG00000253695, AGAP3, RPS29, MRPS33, IFT140, ATP5F1D, GTF2A2, ENSG00000264772, PPID, CTSF, ZNF407-AS1, B4GALT5, SPRY1, CHTF18, ARHGEF3, RCCD1, ENTREP3, RFC4, ENSG00000233509, STT3B, ANAPC16, TMEM97, PTS, PURA, TTC12-DT,
MAF1, ENSG00000272057, ENKUR, ACTG1, PPP5C, WDR41, H2AC21, GTF2F2, FRG1BP, KIAA1958, ENSG00000214559, MT-ND4, TUBB4B, AKAP13, ATP13A3, BBS1, MARCHF10, OR7E47P, AC083880.1, HM13-AS1, TNFRSF1A, ACAT2, SETD9, VWA7, TSNAX,
ENSG00000282996, PPP1R16A, BAIAP3, BTBD19, SAT2, IDNK, RIOK1, AC068724.1, NTMT1, TBC1D8, ENSG00000140650, OAF, PAM16, NUP35, ATAD3B, NDUFV2, ENSG00000232104, PPM1K, RBCK1, ARPC5L, RRP8, AL357314.1, POM121C, FEM1C, SDHAF3,
UQCC6, BSPRY, HEY2, CDKL3, CLPTM1L, ERCC4, NDUFAF5, ALKBH7, RN7SL774P, AHNAK, DCAF5, HNRNPUL2, NT5DC2, LSM4, NUDT16L2P, IDI1, MET, SOX9-AS1, AC015912.3, EIF1AD, DRC10, ITIH3, ZDHHC5, NSMAF, MAPK8,
ZNF485, FGFRL1, RAB11FIP5, TBX1, NR4A2, ZMIZ1-AS1, PPP1CC, TMED10, ENSG00000278013, LINC02226, NHLRC3, ENSG00000215838, THUMPD2, SPC24, STPG2, DNAJC11, R3HDM4, MTHFD2L, MALAT1, AC023310.4, SSU72-AS1, MICAL3, UBQLN1-AS1, PRADC1, RNF34,
LOC124902629, C5orf63, IGF1R, ENSG00000242073, ENSG00000259251, NDUFAB1, PUS1, PPP3CA, YJU2B, AC100778.3, RPL7L1, ENO3, DPM1, YARS1, ODAD1, ZNF7, TSPAN9, RALGDS, NHP2, ENSG00000225138, LOC105372165, ZNF790, ZNF383, NUMA1, ENSG00000255280,
TLCD3A, SRD5A1, ACOT7, RETREG3, HOXC4, ZBTB18, STRADB, C8orf76, CFAP43, NUDT14, RAB3IL1, SPATA20, SECTM1, COBLL1, ICE2, CDK8, TAF1A-AS1, CRYZ, RASSF3, TMEM123-DT, TFG, SNORD16, FNBP1L, NCBP1, LINC00680,
KCTD17, NUP43, AMPD2, ZFAT, RFC1, IFTAP, BBIP1, NSUN6, BLNK, SLC48A1, IREB2, WDR36, QRFP, AC009133.4, PET117, ENSG00000223473, HUS1, STN1, ZNF180, POP7, PELP1, ENSG00000226747, FASTKD4, SELENOH, GDI2,
XRCC4, USP4, LOC127814295, RPL23, AL353771.1, AL162258.2, TRAF4, AL732314.6, SLC44A2, CARS2, IQGAP3, LOC100652758, ENSG00000232065, SUN2, AKT1S1, ENSG00000273154, LOC105370921, KHDC4, ZMPSTE24, KIAA0319L, LYRM2, SLC27A5, TRMT61A, LAMTOR5-AS1, ALX4,
FAM193B, ZNF300, ENSG00000277502, RPUSD2, AREL1, NUP62, ENSG00000259843, NUCLEOLIN, RPL18A, SYNGAP1, LOC107985532, CDV3, ENSG00000267228, B4GALT7, GRINA, POLR1C, ENSG00000203761, ENSG00000258457, BCL2L12, DNLZ, ATF5, CASTOR3P, METTL3, FAM120C, LCORL,
PCNT, SMDT1, LZTR1, SLC50A1, LTBR, KIAA0586, RBFOX2, LAMP1, WDPCP, CCZ1B, TWF1, ENSG00000272721, ENSG00000255254, TEFM, TMEM63B, FRA10AC1, ENSG00000260475, POMP, TMEM263, SLC29A3, CACYBP, REX1BD, SH3GL3, ZNF767P, ABCF2,
HNRNPA3, PHOSPHO2, GLMN, JPX, EXOSC5, CALM2, DNTTIP2, ZWILCH, SEPTIN5, PCAT7, METTL14-DT, CLPB, AC137590.2, DHRS1, PAX9, TMEM9, CALM3, ARK2C, COG8, EMC2, C8orf44, U7, TRIM47, TACO1, ZNF692-DT,
MIR548AL, RABGAP1, AL160291.1, CREB3, STX2, YY1, ZNF830, COA7, FAM86GP, PIGN, STRAP, DMTF1, CBX5, CNOT6L, CBX3, DLK2, ENSG00000273066, WDR70, MRPS28, UBLCP1, ZNF470-DT, AUTS2, CUX1, AC087752.3, OGFOD1,
MED13L, BCAS3, L3MBTL1, PIERCE1, ABCA2, AC211476.2, ENSG00000280186, SNORD45C, SP4, ZNF860, MT-TT, MTAP, HNRNPL, SNX10, TCTA, AL365436.2, SLC2A4, LSR, RALY, ACTR3C, ZNF786, KNOP1, ENSG00000197182, ZMYM4, NBPF1,
RPS25P7, CHERP, CIPC, ENSG00000273345, NEDD4L, CYP2U1, RHOT2, MT-ND6, GLOD4, SNRPA1-DT, ZNF551, DNAJC17, SLC67A1, ZBED11, F12, ST7L, GYS1, STC2, ENSG00000215158, KCTD10, RFX5, DYM, AC073046.1, MPDU1, RPL24,
MRPL48, KIAA0513, BLM, ZBTB10, VPS33B, ABCB8, FBXW8, OFD1, CASP2, ENSG00000230641, ECH1, MT-TV, AVL9, IRX2, CDR2-DT, ENSG00000271918, MAP3K1, ENSG00000279212, RAB3IP-DT, RPL29, ENSG00000260526, ENSG00000256028, PHF12, UTP6, ZNF219,
ENSG00000275646, DAB2IP, ATOX1, ZNF121, ADCK2, KDM6B, CISD1, ENSG00000272679, FAM222B, NUDT16, EMC1, OCLN, TLE5, MAN1A1, SEC24C, XPC, HSD11B1L, FBXO28, PPIA, ING5, UBALD1, PALM2AKAP2, ENSG00000283352, CELF6, GPHRA,
DUSP6, C15orf61, SETD1A, MRPL14, HCG18, GPN1, CHD8, PHLDA3, RPP38-DT, ACY1, SMAP2, STAMBP, LOC100996437, TAPBPL, TRMT6, ZC3HAV1L, ENSG00000267140, BIRC5, TMEM248, NOB1, CTDP1, AC092667.1, EYA3, THAP5, SLC35B1,
SLC39A11, KLHL28, ACTN4, INKA2, B4GAT1-DT, ICAM3, ADHFE1, TSC22D4, KIF13B, UTP4, VRK1, MAVS, CDKN3, TMC4, MIER2, ZCCHC7, PDE4A, PMPCA, PTCD1, BCKDHA, NABP1, GTF2IRD1P1, LINC02288, GEMIN8, LARP1B,
BIRC3, DCTN2, BLTP3A, AC012313.9, SLC71A3P, TNIK, USP3-AS1, IKBIP, GTPBP4, HHAT, RIBC1, PES1, PTGR3, MRPL27, ENSG00000280163, ZNF302, ATXN2-AS, ENSG00000255432, CAMK2N2, SPCS3-AS1, LRRC61, ENSG00000250222, ZCCHC4, YWHAH, PLPP3,
TEAD1, ZNF555, TMEM106B, FBXO10, PHLDB1, ISOC2, C12orf57, AC008686.1, SLTM, ADRA1A, TDG, YTHDF2, AC087289.2, ADH1C, TNRC18, BDH1, ARID1B, MIR193A, LOC105372295, AC022113.1, BBS12, AL162311.3, CIART, NUDCD2, ROM1,
TMEM127, GOT2, EVI5, IDUA, PTH1R, BARHL1, CHCHD4, RBM27-POU4F3, ZER1, CTBP2, LYPD5, TMEM14B, ZHX3, TBC1D30, TPK1, STK40, PKMYT1, PHF21A, MAU2, SH3BP5L, POLE3, ANKRD31, NISCH, AP000781.1, PLCXD2

Factor: Q16158
